Set: HCC1937
Species: Homo sapiens
Database: Harmonizome dataset COSMIC Cell Line Gene Mutation Profiles
Set type: cell line
Association: gene-cell line associations by mutation of gene in cell line
Measurement: gene mutation by data aggregation

Genes (243):
ACD, ACO1, ADCYAP1R1, ADRA1A, AFF1, AGL, AHNAK2, AKT1S1, ALAS1, ANK2, APOL1, ARC, ARFGEF2, ARFRP1, ARHGAP44, ARHGEF12, ASL, ATN1, ATP12A, ATP6V1C1, ATRNL1, BBS5, C2CD2L, C3, CACNA2D3,
CAMKV, CASP9, CAV1, CAVIN1, CCDC83, CCDC85A, CCDC88C, CD300LF, CD33, CDH9, CEACAM4, CEACAM5, CES1, CHD2, CHMP7, CHRM5, CLCN1, CLIP2, CMAHP, CMIP, CNTN1, COL11A2, COL5A3, COL7A1, COP1,
CPA3, CRABP2, CRB1, CUBN, DCAF12L1, DDX17, DGKG, DNAH3, DNAH5, DOCK1, DPYSL5, DTNA, DTX1, DTX3L, E2F3, ECPAS, EIF3G, ELP1, EPHA7, EPHB3, ERCC3, ESF1, ESPN, EZH1, F5,
F8, FAAH, FAT2, FAT3, FBXO41, FER1L6, FLNC, FOLR2, FREM1, FRG2C, GALNT5, GARIN5A, GARNL3, GLDC, GPR149, GRAMD4, GRIP2, GUSB, H1-5, HADHB, HEBP1, HECTD2, HHIPL2, HOXD4, HRH1,
IFNB1, IFT38, IL7R, ITFG2, ITPRID2, KCND3, KIF26A, KIF5A, KLHL38, KLK13, KLK15, KPNA1, KRI1, KRTAP10-8, KRTAP4-6, LANCL3, LOXL4, LPCAT1, LRCH2, LRP1B, LRRC14, LRRC7, LYST, MAGEA12, MAGEC1,
MAGED2, MAP2, MAP3K21, MAPK13, MDC1, MDP1, MIEF1, MKI67, MTMR3, MTMR8, MTMR9, MTSS1, MYCBP2, MYO5B, MYO7A, NCOA3, NCOR2, NHERF4, NID2, NLRC5, NOTCH2, NRXN2, NTRK2, OLFML2B, OPRPN,
OR14A16, OR2T27, OR4D2, OR5H1, OSBPL7, OTOGL, PCDH17, PCDH20, PCDHA11, PCK1, PCSK5, PDSS1, PEX5L, PHLDB1, PIBF1, PLCB2, PLEKHM1, PNLIPRP1, PRKDC, PROS1, PRUNE2, PSKH2, PSMC3, PTH2R, PTPN13,
PYGO2, RADIL, RALBP1, RANBP1, RB1, RBM12B, RBM17, RGP1, RIMKLB, ROBO4, RPS26, RPUSD4, RWDD4, SAMD7, SAMD9, SCAI, SCARF2, SCN3A, SCN7A, SCYL3, SENP6, SF3B2, SLA, SLC10A5, SLC35B3,
SLC39A12, SLC4A1, SLC4A8, SLC5A11, SLC6A17, SLIT2, SLITRK5, SMIM2, SNTG2, SNX32, SPAG17, SPEN, SREBF2, SUPT6H, SYBU, SYTL2, TAF9B, TCEA1, TENM1, TFE3, THBD, TLL1, TLN2, TMEM82, TP53,
TP63, TRIM25, TRPC1, TRPM6, TTC3, TTN, VPS13B, WNK3, WWC2, ZFAT, ZNF101, ZNF251, ZNF277, ZNF707, ZNF713, ZNF721, ZNF91, ZNRF4
